basal plate cartilage
Danio rerio, ZFIN single-gene phenotypes, by affected structure or process

Identifier: ZFA:0001425
Synonyms: basal plate cartilages
Parent terms: is a chondrocranium cartilage; part of parachordal cartilage; part of neurocranium
Aspect: zebrafish anatomy

Genes whose perturbation gives this phenotype (3):
- sox9a (SRY-box transcription factor 9a): (aplastic) sox9a<hi1134Tg> ZDB-PUB-050209-1
- sox9b (SRY-box transcription factor 9b): (decreased size) WT + MO2-sox9b + MO3-sox9b ZDB-PUB-050209-1
- chn: (decreased length) chn<b146> (AB) ZDB-PUB-961014-987; (increased width) chn<b146> (AB) ZDB-PUB-961014-987
